Organism: Candida albicans SC5314
Source: Candida Genome Database phenotype annotations

Genes whose perturbation gives this phenotype (1):
- CAALFM_CR06920WA (uncharacterized protein): null, homozygous diploid, classical genetics, increased respiratory activity PMID:41263677

Phenotype: metabolism and growth: increased
Processes relating to metabolism and growth.
